Regulon: AT5G02460 binding targets (part 4 of 4)
Species: Arabidopsis thaliana
Database: Plant Cistrome DAP-seq (O'Malley et al. 2016)
Family: C2C2dof
Product: Dof-type zinc finger DNA-binding family protein
GEO sample: GSM1925175
Assay: DAP-seq on native, methylated leaf genomic DNA
Peaks: 30519
Target rule: peak summit from 1,000 bp upstream to 200 bp downstream of the gene start

Genes with a peak near their start, continued:
CHX10, CHX12, CHX18, CHX20, CHX21, CHX24, chx28, CHX3, CHX9, CIB1, CIB5, CID10, CID11, CID12, CID3, CID4, CID8, CIL, CIP1, CIPK1, CIPK12, CIPK15, CIPK17, CIPK2, CIPK21,
CIPK23, CIPK4, CIPK8, CJD1, CK1, CKA1, CKB4, CKI1, ckl12, CKL13, ckl5, ckl7, ckl8, CKS, CKX6, CKX7, CLA1, CLC-A, CLC-B, CLE1, CLE11, CLE14, CLE16, CLE17, CLE18,
CLE19, CLE22, CLE25, CLE4, CLE41, CLE42, CLE44, CLE45, CLE7, CLE8, CLE9, CLF, CLH2, CLL1, CLL2, CLO4, CLPB2, CLPB4, CLPP3, CLPS3, CLT3, CML11, CML30, CML38, CML42,
CMPG1, CMPG2, CNGC1, CNGC10, CNGC14, CNGC15, CNGC19, CNGC3, CNGC5, CNGC8, CNI1, CNX2, CO, COB, COBL2, COBL7, COI1, COL2, COL5, COL9, COP1, COPT1, COPT3, COR27, COR47,
COX17, CP1, CP12-1, CP12-3, CP29, CP31B, CP5, cpHsc70-2, CPI1, CPK1, CPK13, CPK14, CPK17, CPK2, CPK20, CPK23, CPK25, CPK33, CPK5, CPK6, CPK9, CPN60B, Cpn60beta2, CPR1, CPR5,
CPSF160, cPT5, cPT6, cPT8, cPT9, CPZ, CR4, CRC, CRCK1, CRD1, CRF1, CRF10, CRF11, CRF12, CRF2, CRF4, CRF5, CRF6, CRF8, CRK1, CRK10, CRK14, CRK18, CRK19, CRK27,
CRK3, CRK36, CRK38, CRK39, CRK42, CRK7, CRLK1, CRLK2, CRN, CRP4, CRR2, CRR28, CRR3, CRR4, CRR6, CRT1, CRY1, CRY2, CRY3, CS26, CSD2, CSDP1, CSLA01, CSLA02, CSLA10,
CSLA14, CSLB03, CSLC04, CSLC12, CSLD2, CSLD3, CSLD5, CSLD6, CSLG1, CSLG2, CSN5A, CSN6B, CSP3, CSTF64, CSTF77, CSY2, CSY5, CTR1, CUC1, CUC3, CUL1, CUL2, CUL3B, CUL4, CVL1,
CVP2, CW14, CW9, CWINV2, cwINV6, CWLP, CXE12, CXE17, CXE5, CYB-1, CYCA1;1, CYCA1;2, CYCA2;3, CYCA2;4, CYCA3;3, CYCA3;4, CYCB1;3, CYCB1;4, CYCB1;5, CYCB2;1, CYCB2;2, CYCB2;4, CYCB3;1, CYCD3;1, CYCD3;2,
CYCD3;3, CYCD4;2, CYCD5;1, CYCP2;1, CYCP3;2, CYCP4;1, CYCT1;1, CYL1, CYP38, CYP51G1, CYP702A1, CYP702A3, CYP702A8, CYP703A2, CYP704B1, CYP705A1, CYP705A12, CYP705A21, CYP705A25, CYP706A1, CYP706A4, CYP706A6, CYP708A2, CYP709B1, CYP710A3,
CYP710A4, CYP711A1, CYP714A2, CYP715A1, CYP71A13, CYP71A23, CYP71A24, CYP71A25, CYP71B12, CYP71B19, CYP71B21, CYP71B22, CYP71B25, CYP71B28, CYP71B30P, CYP71B36, CYP71B38, CYP71B5, CYP71B7, CYP71B8, CYP722A1, CYP72A14, CYP72A7, CYP72C1, CYP735A2,
CYP76C3, CYP76C5, CYP76C6, CYP77A4, CYP77B1, CYP78A6, CYP78A8, CYP78A9, CYP79A2, CYP79A3P, CYP79C2, CYP81D1, CYP81D2, CYP81D4, CYP81D5, CYP81F2, CYP81G1, CYP84A4, CYP86A2, CYP86A4, CYP88A3, CYP89A2, CYP90D1, CYP94B1, CYP94B3,
CYP94C1, CYP96A1, CYP96A14P, CYP96A3, CYP96A8, CYP96A9, CYP97B3, CYP98A9, CYS2, CYSD1, CYTC-2, CZF1, D27, D6PKL1, DA1, DABB1, DAC, DAD1, DAG1, DAG2, DAR2, DAR3, DAR4, DAR6, DAR7,
DBP1, DBR1, DCL1, DCL3, DDF1, DDI1, DEAR2, DECOY, DEG11, DEG12, DEG8, DEK1, DEL1, DEL2, DELTA-OAT, DELTA-VPE, DFC, DFL1, DFO, DGAT2, DGK1, DGK2, DGK3, DGK5, DGK6,
DGK7, DGL, DGR1, DHDPS1, DHNAT1, DHS1, DI21, DIC2, DIN11, DIR1, DJ1A, DL1C, DML1, DML2, DMP2, DMR6, DMS11, DMS3, DMT2, DOF2, DOF2.4, DOF4.4, DOT5, DPA, DPA4,
DPB, DPBF2, DPE1, DPL1, DPMS3, DR4, DRB3, DRB5, DREB19, DREB1A, DREB2A, DREB2B, DRIP1, DRM1, DRNL, DRP4C, DRT101, DSEL, DSI-1VOC, DSS1(V), DTA2, DTA4, DTX35, DUF 10, DUF2,
DUF6, DUF9, DUO3, DUR, DVL21, DWA2, DWF1, DWF4, DXPS1, DXR, E12A11, E13L3, E2F3, EB1a, EBF1, EBF2, EBP, EBS, EBS3, EC1.2, EC1.3, EC1.4, ECA1, ECA2, ECA3,
ECA4, ECHIA, ECIP1, ECP63, ECT1, ECT11, ECT2, ECT3, ECT4, ECT5, ECT8, ECT9, EDA11, EDA12, EDA14, EDA16, EDA18, EDA2, EDA21, EDA3, EDA32, EDA34, EDA36, EDA40, EDA5,
EDA7, EDA9, EDE1, EDL3, EDR1, EDR2, EDS16, EDS5, eEF-1Bb1, EEL, EFE, EFR, EFS, EGL3, EGY1, EHB1, EHD1, EIF2 BETA, EIF2 GAMMA, EIF3A, EIF4A-2, EIF4A1, EIF4G, eIF6A, eIFiso4G2,
EIL3, EIN2, EIN3, EIN4, ELC-Like, ELF3, ELF4, ELF4-L1, ELF4-L2, ELF4-L3, ELF5A-1, ELF6, ELF8, ELIP1, ELIP2, ELO1, ELO3, ELP6, EMB1030, EMB1080, emb1129, emb1138, EMB1270, EMB1290, emb1379,
emb1381, emb1427, emb1441, EMB1444, EMB1467, emb1703, EMB1865, EMB1873, emb1967, emb1997, emb2204, EMB2217, EMB2279, EMB2296, EMB2719, emb2731, emb2738, emb2742, EMB2744, emb2746, EMB2752, EMB2754, EMB2756, EMB2759, EMB2763,
EMB2765, EMB2769, EMB2794, EMB2799, EMB2816, EMB3006, EMB3011, EMB3105, EMB3113, EMB3123, EMB3144, EMB3147, EMB93, EML2, EMS1, ENDO2, ENDO3, ENGase85A, ENGase85B, ENODL10, ENODL14, ENODL15, ENODL16, ENODL19, ENODL20,
ENODL3, ENODL4, ENODL5, ENODL9, ENT4, ENT6, EOL1, EOL2, EP3, EPF1, EPS1, ER-ANT1, ERD1, ERD10, ERD14, ERD15, ERD2, ERD3, ERD4, ERD6, ERD7, ERF10, ERF104, ERF110, ERF13,
ERF2, ERF3, ERF4, ERF53, ERF7, ERF73, ERF8, ERF9, ERG28, ERH3, ERL2, ERMO2, ERS1, ESC, ESE1, ESE3, ESL1, ESP, ESP1, ET2, ETC1, ETFALPHA, ETO1, ETT, EXL2,
EXL5, EXL7, EXO70A3, EXO70C2, EXO70D1, EXO70F1, EXO70G1, EXO70H4, EXO70H5, EXPA1, EXPA10, EXPA11, EXPA14, EXPA15, EXPA20, EXPA4, EXPA6, EXPA9, EXPB1, EXPB3, EXPB6, EXT12, EXT13, EXT3, EXT6,
EYE, F8H, FAB1, FAB1A, FAB1C, FAB1D, FAC1, FAD2, FAD3, FAD8, FAF1, FAF2, FAF3, FAF4, FAH2, FAP2, FAS1, FAS2, FATB, FBA4, FBH2, FBH3, FBH4, FBL17, FBP,
FBP7, FBS1, FBS4, FBW2, FC1, FC2, FCA, FD, FD3, FDH, FDM1, FED A, FEI1, FER1, Fes1A, Fh5, FH6, FH8, FHL, FIB2, FIM1, FIO1, FIP1, FIP1[V], FKBP13,
FKD1, FKF1, FLA10, FLA11, FLA12, FLA13, FLA17, FLA5, FLA8, FLC, FLD, FLK, FLN2, FLS6, FMA, FMO, FMO GS-OX3, FMO GS-OX5, FNR1, FNR2, FOA1, FOLB2, FOLB3, FOLK, FPS1,
FQR1, FRA1, FRA3, FRA8, FRB1, FRD3, FRK1, FRS12, FRS2, FRS4, FRS7, FRUCT5, FT1, FTA, FTIP1, FTSH6, ftsh7, FTSH8, FTSZ2-1, FUR1, FUS12, FUS3, FUS5, FUT11, FUT12,
FUT2, FUT6, FUT8, FWA, FZR2, FZR3, G-TMT, G1, G2484-1, G3Pp1, G3Pp2, G6PD1, G6PD2, G6PD5, G6PD6, GA2OX2, GA2OX4, GA2OX8, GA3OX1, GA3OX3, GAD3, GAD4, GAE1, GAE4, GAE5,
GAE6, GAI, GALS1, GALS2, GALS3, GALT1, GAMT2, GAPA-2, GASA1, GASA3, GAT1_2.1, GATA1, GATA12, GATA14, GATA16, GATA19, GATA23, GATA26, GATA27, GATA29, GATA3, GATA5, GATA6, GATA7, GATL10,
GATL2, GATL3, GATL4, GATL5, GAUT1, GAUT12, GAUT13, GAUT14, GB1, GB2, GBF1, GBF4, GBF6, GCL1, GCP2, GDCH, GDI1, GDPD3, GDPD5, GDU1, GDU2, GDU3, GDU4, GDU6, GEK1,
GER3, GEX1, GEX2, GF14 PHI, GGP1, GGPS1, GGPS2, GGT1, GGT3, GGT4, GH3.4, GH3.9, GH9A3, GH9A4, GH9B13, GH9B18, GH9B8, GH9C2, GH9C3, GHR1, GHS1, GID1A, GID1B, GID1C, GIP2,
GL3, GLB1, GLC, GlcNAc1pUT1, GLDP1, GLIP1, GLIP4, GLIP5, GLIP6, GLIP7, GLK2, GLN1.3, GLN1;4, GLOX1, GLP5, GLP6, GLR1.3, GLR2, GLR2.2, GLR2.3, GLR2.4, GLR2.5, GLR2.6, GLR2.7, GLR2.8,
GLR2.9, GLR3.5, GLR3.6, GLT1, GLTP2, GLTP3, GLU1, GLU2, GLX1, GLX2-1, GLX2-5, GLYR1, GMI1, GMII, GN, GNA1, GOA, GolS2, GolS4, GolS5, GONST4, GONST5, GORK, GOS12, GOX2,
GP ALPHA 1, GPAT1, GPDHp, GPK1, GPP1, GPT1, GPX2, GPX4, GR-RBP3, GR1, GRF1, GRF2, GRF3, GRF4, GRF5, GRF6, GRF8, GRF9, GRI, GRIK2, GRP-3, GRP16, GRP23, GRP2B, GRP9,
GRX480, GRXC1, GS2, GSH1, GSK1, GSL04, GSL05, GSL09, GSL1, GSL11, GSL12, GSL8, GSO1, GSTF10, GSTF11, GSTF2, GSTF4, GSTF5, GSTL1, GSTL2, GSTL3, GSTT1, GSTT2, GSTU1, GSTU10,
GSTU13, GSTU15, GSTU16, GSTU19, GSTU2, GSTU22, GSTU23, GSTU25, GSTU26, GSTU27, GSTU3, GSTU4, GSTU7, GT13, GT18, GT2, GT72B1, GTA2, GTC2, GTE4, GTE7, GTL1, GulLO1, GulLO3, GulLO4,
GulLO6, GUS1, GUS2, GUS3, GUT1, GUT15, GUT2, GYRB2, H2AXA, HA11, HA3, HA5, HA6, HA9, HAB1, HAC5, HAF01, HAM1, HAM4, HAP8, HAT1, HAT14, HAT2, HAT3, HAT9,
HB-12, HB-2, HB-8, HB1, HB2, HB20, HB21, HB22, HB23, HB24, HB25, HB27, HB30, HB32, HB33, HB34, HB40, HB5, HB52, HBP1, HCA2, HCF101, HCF106, HCF109, HCF153,
HCF164, HCF243, HCHIB, HCS1, HCT, HD1, HD2C, HDA05, HDA14, HDA9, HDG1, HDG10, HDG11, HDG12, HDG2, HDG4, HDG7, HDG8, HDG9, HDK, HEB1, HEC3, HEMA2, HEMA3, HEMG2,
HERK1, HGL1, HGO, HHP1, HIPP21, HIPP27, HIR1, HIR2, HIS4, HISN6B, HIT3, HK1, HK2, HKT1, HL, HLL, HLS1, HMA3, HMA5, HMG2, HMGB3, HMGB6, HMGS, HMT-1, HO2,
HO4, HOL1, HON5, Hop1, Hop3, HOS15, HP6, HPL1, HRB1, HRS1, HS1, HSA32, HSC70-1, HSD2, HSF A4A, HSF1, HSF4, HSFA1D, HSFA2, HSFA6B, HSFA8, HSFB4, HSL1, HSL2, HSP1,
HSP18.2, HSP60, Hsp70-15, Hsp70-2, HSP81-3, Hsp81.4, HSP91, HSPRO2, HT1, HTA11, HTA12, HTA2, HTA6, HTB2, HUA1, HUA2, HVA22A, HVA22B, HVA22C, HVA22D, HVA22F, HVA22H, HWS, HXK3, HY2,
HYH, HYL1, HYR1, IAA11, IAA12, IAA15, IAA16, IAA18, IAA2, IAA29, IAA31, IAA33, IAA9, IAGLU, IAR3, IAR4, IBR10, IBR3, IBR5, ICDH, ICK1, ICK3, ICK6, ICU2, IDD1,
IDD11, IDD12, IDD14, IDD16, IDD2, IDD4, IDD5, IDD7, IDH-III, IDH-IV, IDH-VI, IDH2, IDL4, IDN2, IGMT4, IIL1, IKU1, ILL1, ILL3, ILP1, ILR1, IM, IMB1, IMPA-1, IMPA-5,
IMPA-6, IMPA-7, IMS2, IND, INP1, INT1, INT4, INV-E, IP5PI, IP5PII, iPGAM1, IPK2a, IPP1, IPT1, IPT7, IQD11, IQD12, IQD13, IQD14, iqd15, IQD16, IQD18, iqd2, IQD20, IQD23,
IQD25, IQD26, IQD28, IQD29, IQD31, iqd32, iqd33, Iqd4, IQD5, IQD6, IQD7, iqd9, IRE1-1, IRE1A, IREG1, IREG2, IRT1, IRT2, IRT3, IRX15-L, IRX6, ISU1, ITN1, ITPK4, IVD,
IYO, J2, J20, J3, J8, JAG, JAL23, JAL31, JAL34, JASON, JAX1, JAZ10, JAZ11, JAZ3, JAZ5, JLO, JMJ18, JMT, JR1, KAB1, KAC1, KAC2, KAN, KAN2, KAN3,
KAT1, KAT3, KCO2, KCO3, KCS10, KCS19, KCS21, KCS4, KCS5, KCS9, KDTA, KEA1, KEA4, KICP-02, KIN10, KIN11, Kin3, KING1, KIS, KLCR2, KNAT3, KNAT4, KNAT5, KNAT6, KNAT7,
KNU, KP1, KPL, KRP6, KT1, KT2, KT2/3, KT5, KTF1, KTI1, KUF1, KUOX1, KUP10, KUP11, KUP3, KUP5, KUP6, KUP9, LAC10, LAC13, LAC2, LAC7, LAC8, LACS1, LACS3,
LACS9, LAG1, LAG13, LARP6b, LAS, LAX1, LAX3, LBA1, LBD10, LBD11, LBD15, LBD16, LBD18, LBD2, LBD21, LBD33, LBD35, LBD37, LBD39, LBD4, LBD42, LBD5, LBD7, LBD8, LBD9,
LBO1, LCB1, LCBK1, LCBK2, LCR, LCR11, LCR15, LCR16, LCR17, LCR2, LCR20, LCR21, LCR23, LCR24, LCR26, LCR27, LCR29, LCR3, LCR30, LCR31, LCR33, LCR35, LCR36, LCR39, LCR40,
LCR41, LCR42, LCR45, LCR47, LCR48, LCR49, LCR50, LCR54, LCR57, LCR59, LCR6, LCR60, LCR62, LCR63, LCR66, LCR68, LCR69, LCR72, LCR73, LCR75, LCR8, LCR80, LCR81, LCR82, LCR84,
LCR86, LD, LDA, LDL3, LDOX, LEA18, LEC2, LECRKA4.1, LECRKA4.2, LEJ1, LEJ2, LEP, LETM1, LEW1, LFY, LGO, LGT8, LGT9, LHCA4, LHCB2.1, LHCB4.3, LHT2, LHT7, LHW, LIL3:1,
LINC1, LINC3, LIP1, LIS, LKP2, LNG1, LOG2, LOG3, LOG4, LOG5, LOH2, LOJ, LOL1, LOL2, LON2, LOV1, LOX1, LOX3, LOX4, LOX6, LP1, LPAT2, LPAT3, LPAT4, LPP2,
LPP3, LPP4, LPPbeta, LPPepsilon1, LPPepsilon2, LPR1, LPR2, LpxA, LpxB, LpxD2, LRB1, LrgB, LRL1, LRL2, LRL3, LRP1, LRS1, LSH1, LSH2, LSH3, LSM1B, LSM2, LSM3A, LSM3B, LSM6A,
LSMT-L, LSP1, LST8-2, LSU2, LSU4, LTI30, LTI78, LTL1, LTPG2, LUG, LUH, LUL3, LUL4, LUP1, LURE1.3, LYK3, M17, MAB1, MAC3A, MAC3B, MAF1, MAF4, MAKR2, MAKR3, MAKR5,
MAKR6, MAM1, MAN1, MAN7, MAP2A, MAP2B, MAP3KA, MAP65-1, MAP65-4, MAP65-5, MAP65-7, MAP65-8, MAP65-9, MAP70-2, MAP70-4, MAP70-5, MAPKKK14, MAPKKK15, MAPKKK16, MAPKKK17, MAPKKK20, MAPKKK5, MAPKKK6, MAPKKK7, MAPKKK9,
MAPR2, MAT3, MBD13, MBD4, MBD5, MBD9, MBF1A, MBP2, MBR1, MBR2, MC2, MC6, MC8, MC9, MCA1, MCM10, MCM5, MDAR4, MDAR6, MDHAR, MED10A, MED19A, MEE11, MEE14, MEE21,
MEE40, MEE44, MEE45, MEE47, MEE55, MEE59, MEE62, MEE65, MEE66, MEE8, MEE9, MEF21, MEF29, MEF3, MEF7, MEKK1, MEKK3, MEMB12, MEO, MES10, MES11, MES16, MES17, MES3, MES5,
MES7, MFDX2, MGD1, MGH3, MGL, MGP, MGP1, MGT10, MGT5, MGT9, MIF2, MIM, MINE1, MIOX2, MIOX4, MIOX5, MIR156a, MIR156d, MIR156e, MIR157a, MIR157b, MIR158a, MIR159a, MIR159b, MIR160a,
MIR160b, MIR160c, MIR162b, MIR163, MIR164c, MIR166b, MIR166c, MIR166d, MIR166e, MIR166f, MIR167c, MIR168a, MIR169a, MIR169c, MIR169e, MIR169f, MIR169i, MIR169j, MIR169l, MIR169m, MIR169n, MIR171a, MIR172c, MIR172d, MIR172e,
MIR2111b, MIR319a, MIR319b, MIR319c, MIR390a, MIR393b, MIR394a, MIR394b, MIR395a, MIR395b, MIR395c, MIR395d, MIR395e, MIR395f, MIR396a, MIR396b, MIR397a, MIR397b, MIR398a, MIR399a, MIR399c, MIR407, MIR414, MIR416, MIR417,
MIR418, MIR776, MIR779, MIR781a, MIR822, MIR824, MIR830, MIR831, MIR834, MIR837, MIR839, MIR844, MIR845a, MIR848, MIR849, MIR850, MIR853, MIR857, MIR862, MIR866, MIR867, MIRO1, MKK3, MKK4, MKK5,
MKK6, MKK7, MKP1, MKP2, MKS1, ML1, ML2, MLO10, MLO12, MLO13, MLO2, MLO6, MLO8, MLP165, MLP168, MLP328, MLP423, MMD1, MMH-1, MMT, MNS1, MNS2, MOB1-like, MOD1, MOL1,
MORF3, MORF9, MOS11, MOS6, MP, MPC, MPK1, MPK14, MPK16, MPK18, MPK20, MPPalpha, MRB1, MRL7, MRLK, MS5, MSBP1, MSD1, mSFC1, MSH1, MSH5, MSI1, MSI3, MSL10, MSL4,
MSL5, MSL6, MSL9, MSP2, MSR1, MSRB6, MSS3, MST1, MT2A, MT2B, MTA, MTHFR1, MTHFR2, MTHSC70-2, MTK, mtLPD2, MTM1, MTM2, MTO1, MTO2, MTO3, MTR4, MUB1, MUB2, MUB4,
MUB6, MUM2, MUR1, MUR4, MYA1, MYA2, MYB0, MYB10, MYB100, MYB101, MYB102, MYB104, MYB105, MYB107, MYB111, MYB113, MYB115, MYB117, MYB118, MYB119, MYB14, MYB16, MYB17, MYB19, MYB20,
MYB22, MYB24, MYB26, MYB29, MYB3, MYB305, MYB32, MYB33, MYB36, MYB37, MYB3R2, MYB4, MYB41, MYB47, MYB48, MYB49, MYB5, MYB50, MYB55, MYB56, MYB58, MYB59, MYB6, MYB60, MYB61,
MYB62, MYB65, MYB68, MYB69, MYB7, MYB73, MYB74, MYB77, MYB78, MYB79, MYB80, MYB81, MYB82, MYB84, MYB85, MYB86, MYB88, MYB9, MYB92, MYB97, MYB98, MYB99, MYBC1, MYBL2, MYBR1,
MYC2, MYC4, MYR1, MYR2, NAC004, NAC005, NAC007, NAC012, NAC014, NAC019, NAC020, NAC028, NAC032, NAC036, NAC044, NAC045, NAC046, NAC047, NAC049, NAC050, NAC052, NAC057, NAC062, NAC064, NAC073,
NAC074, NAC075, NAC076, NAC077, NAC080, NAC083, NAC084, NAC085, NAC088, NAC089, NAC090, NAC095, NAC096, NAC097, NAC099, NAC100, NAC101, NAC103, NAC105, NAC2, NAC3, NAC6, NACA3, NAD-ME2, NADK1,
NADP-ME2, NADP-ME3, NADP-ME4, NAF1, NAGS2, NAI1, NAI2, NAK, NAKR1, NANA, NAP, NAP1;1, NAP1;3, NAPRT1, NAS4, NAT7, NAT8, NCBP, NCED3, NCED6, NCLPP7, NCRK, NDB4, NDC1, NdhL,
NdhN, NdhS, NdhU, NDL1, NDPK2, NDPK3, NEDD1, NEK2, NEK4, NEK5, Nek7, NET1A, NET1B, NET1C, NET1D, NET2D, NET3A, NF-YA10, NF-YA2, NF-YA3, NF-YA4, NF-YA5, NF-YA6, NF-YA9, NF-YB10,
NF-YB11, NF-YB2, NF-YB3, NF-YB8, NF-YC11, NF-YC3, NF-YC5, NF-YC6, NF-YC7, NF-YC8, NF-YC9, NFD4, NFD6, NFU1, NFU3, NFU4, NG1, NGA1, NGA2, NHD2, NHL12, NHL25, NIH, NIK1, NIK3,
NIMIN-2, NIMIN1, NIP1, NIP2, NIP2;1, NIP4;1, NIP4;2, NIP5;1, NIP6;1, NIP7;1, NIT4, NKS1, NLP7, NMD3, NMT1, NodGS, NOI, NOL, NOXY38, NP1, NP2, NP3, NPC2, NPC6, NPG1,
NPGR2, NPH3, NPH4, NPQ4, NPQ6, NPR1, NPR3, NPSN12, NPSN13, NPX1, NPY2, NPY3, NPY4, NPY5, NRAMP1, NRAMP2, NRAMP3, NRB4, NRP1, NRPB1, NRPB3, NRPB6A, NRPC1, NRPC2, NRPD1A,
NRPD2A, NRPD2B, NRPD7, NRPE7, NRS/ER, NRT1.1, NRT1.8, NRT1.9, NRT1:2, NRT2.3, NSH3, NSH5, NST-K1, NST1, NTF2A, NTF2B, NTL, NTL9, NTMC2T6.1, NTMC2T6.2, NTRA, NTRB, NTRC, NTT, NTT1,
NUDT10, NUDT17, NUDT18, NUDT2, NUDT22, NUDT3, NUDT5, NUDT8, NUDX15, NUDX25, NUDX27, NUP1, NVL, NYC1, OASB, OASC, OBE1, OBF5, OBP1, OBP2, OBP3, OCT1, OCT2, OCT5, OEP37,
OEP7, OFP1, OFP12, OFP14, OFP16, OFP17, OFP2, OFP5, OFP6, OFP7, OFP8, OLEO2, OLEO3, OLI2, OMT1, OMTF3, OPR3, OPS, OPT2, OPT3, OPT5, OPT9, ORC3, ORP1A, ORP4A,
ORP4C, ORS1, ORTHL, OS9, OST1, OTP43, OTP51, OTP86, OTP87, OVA1, OVA2, OVA5, OWL1, OXP1, OXS2, OXS3, OZS1, P1R3, p24delta5, P4H5, P58IPK, P5CS2, PA200, PAA1, PAB1,
PAB2, PAB4, PAB5, PAB8, PAC1, PAD3, PAG1, PAH1, PAH2, PAL3, PAL4, PAN, PANK1, PANK2, PAO1, PAO2, PAO5, PAP1, PAP12, PAP13, PAP15, PAP17, PAP18, PAP2, PAP20,
PAP22, PAP25, PAP28, PAP29, PAPP2C, PAPS3, PARP1, PARP2, PATL1, PATL2, PBB2, PBC2, PBD1, PBD2, PBE1, PBL1, PBP1, PBRP, pBRP2, PBS1, PBS2, PC-MYB1, PCL1, PCME, PCR1,
PCR11, PCS1, PD1, PDCB1, PDCB3, PDCB4, PDE135, pde194, PDE247, PDE345, PDF2, PDF2.1, PDF2.5, PDIL1-3, PDIL1-4, PDIL1-5, PDK, PDLP1, PDLP3, PDLP6, PDLP7, PDS3, PDV1, PDV2, PDX2,
PECT1, PEI1, PEL1, PELPK2, PEN1, PEN3, PEPC1, PER4, PERK1, PERK12, PERK14, PERK15, PERK3, PERK8, PES1, PEX19-1, PEX3, PEX3-1, PEX4, PFA-DSP1, PFA-DSP2, PFA-DSP5, PFI, PFK5, PFN2,
PG1, PG2, PGA4, PGDH, PGI1, PGIP1, PGK1, PGL4, PGL5, PGM2, PGP1, PGP10, PGR3, PGR5-LIKE A, PGR7, PGSIP1, PGSIP3, PHB, PHB3, PHB7, PHIP1, PHO1, PHOT1, Phox1, PHP,
PHR1, PHS1, PHS2, PHT1;3, PHT1;5, PHT3;3, PHT4;2, PHT4;3, PHV, PHYA, PHYB, PHYE, PHYLLO, PI, PID, PID2, PIF3, PIF7, PIL1, PIL2, PIMT1, PIN3, PIN4, PIN6, PIN7,
PIP1;4, PIP1;5, PIP1B, PIP1C, PIP2A, PIP2E, PIP5K1, PIP5K2, PIP5K4, PIP5K9, PIPK10, PIR121, PIRL1, PIRL6, PIS2, PK1B, PKL, PKR2, PKT3, PLA-I{beta]2, PLA2-DELTA, PLC1, PLC8, PLC9, PLDALPHA1,
PLDALPHA3, PLDDELTA, PLDP2, PLE, PLIM2b, PLL1, PLL4, PLMT, PLP3a, PLR1, PLT2, PMAT1, PMAT2, PMD2, PME1, PME3, PME31, PME38, PME44, PME5, PME7, PMEPCRA, PMI15, PMR5, PnsB1,
PnsB2, PnsB4, Pnsl5, POK2, POL, POLD4, POLGAMMA1, POLGAMMA2, POR C, PP2-A1, PP2-A10, PP2-A13, PP2-A14, PP2-A2, PP2-A3, PP2-A5, PP2-A7, PP2-A9, PP2-B10, PP2-B11, PP2-B12, PP2-B4, PP2-B5, PP2-B7, PP2A,
PP2C52, PP2C74, PPa1, PPa2, PPa5, PPAN, PPC1, PPC2, PPC3, PPCK1, PPH, PPI2, pPLAIIIbeta, PPOX, PPX2, PR-1-LIKE, PRA1.B6, PRA1.F4, PRA1.G2, PRA1.H, PRAF1, PRE5, PRF1, PRK, PRK1,
PRK3, PRK4, PRK5, PRL, PRL1, PRMT3, PRMT4A, PRMT6, PROPEP3, PROPEP4, PROT2, ProT3, PRP4, PRPS20, PRR5, PRR9, PRS, PRS2, PRSL1, Prx37, PRXQ, PS1, PSAG, PSAH-1, PSAL,
PSB27, PSBQA, PSBY, PSD, PSD2, PSD3, PSI-P, PSK1, PSK4, PSK5, PSK6, PSKR1, PSKR2, PSRP4, PSRP6, PSY1R, PTAC18, PTAC7, PTB2, PTB3, PTF1, PTI1-4, PTL, PTR1, PTR4,
PTR6, PUB13, PUB17, PUB22, PUB23, PUB29, PUB38, PUB4, PUB43, PUM1, PUM10, PUM11, PUM12, PUM13, PUM17, PUM18, PUM19, PUM20, PUM23, PUM25, PUM3, PUM4, PUM6, PUM7, PUM8,
PUM9, PUP1, PUP11, PUP18, PUP19, PUP2, PUP5, PUP6, PUR2, PUR5, PUT4, PUX1, PUX2, PUX3, PUX4, PWD, PWP2, PXMT1, PXN, PXY, PYD1, PYE, PYL11, PYL13, PYL4,
PYR1, PYRB, QC, QS, QUL2, QWRF2, QWRF8, RAB11c, RAB1A, RAB1C, RAB7A, RAB8, RABA1b, RABA1c, RABA1d, RABA1f, RABA1i, RABA2b, RABA2c, RABA2D, RABA4B, RABA4C, RABA5E, RABB1a, RABB1C,
RABC2A, RABC2b, RABG3B, RABG3c, RABG3d, RAC10, RAC2, RAC6, RACK1B_AT, RAD23C, RAD23D, RAD4, RAD9, RALF23, RALFL13, RALFL22, RALFL26, RALFL28, RALFL3, RALFL33, RALFL5, RALFL8, RAN1, RanBPM, RAP2.2,
RAP2.4, RAP2.7, RBL14, RBL15, RBL2, RBL4, RBOH F, RBOHA, RBOHD, RBP-DR1, RBP1, RBP47C, RCAR1, RCAR3, RCE1, RCF3, RCI2A, RCI2B, RCY1, RD21A, RD26, RDUF2, RECA3, RECQ4B, RECQSIM,
REF6, REM1, REM22, REP, REV, REV3, REV7, RFR1, RGA1, RGF1, RGF2, RGF3, RGF5, RGF7, RGF8, RGL1, RGL2, RGLG1, RGLG2, RGP1, RGP2, RGS1, RGXT1, RHA1, RHA1A,
RHA2A, RHA2B, RHA3B, RHB1A, RHC2A, RHD1, RHD3, RHD6, RHF1A, RHF2A, RHL1, RHM3, RHS17, RHS19, RHS8, RIBA3, RIC10, RIC6, RIC7, RID2, RIK, RIN1, RIN2, RIN4, RING,
RING1A, RING1B, RIP1, RIP2, RIP4, RK3, RKD1, RKD5, RKF1, RKL1, RKP, RLK, RLK1, RLK4, RLK902, RLM1, RLP1, RLP14, RLP16, RLP19, RLP20, RLP24, RLP29, RLP32, RLP37,
RLP38, RLP46, RLP51, RLP56, RLP7, RMA2, RMR1, RNEE/G, RNS3, ROC5, ROC7, ROF1, ROP1, ROP9, ROPGEF10, ROPGEF11, ROPGEF12, ROPGEF13, ROPGEF2, ROPGEF5, ROPGEF8, ROPGEF9, ROS4, ROT4, ROXY1,
RP2, RPA2, RPAC43, RPB5E, RPE, RPF3, RPK1, RPK2, RPL, RPL12-B, RPL15, RPL16A, RPL18, RPL18AA, RPN10, RPN12b, RPS14, RPS17, RPS2, RPS4, RPS5B, RPS6, RPT2, RPT4A, RPT5B,
RPT6A, RR12, RR13, RR16, RR18, RR2, RR20, RR22, RRP41, RRS1, RRTF1, RS27A, RS31a, RS40, RSH2, RSL4, RSR4, RSZ22, RSZ22a, RTFL10, RTFL12, RTFL13, RTFL14, RTFL17, RTFL18,
RTFL19, RTFL2, RTFL20, RTFL21, RTFL3, RTFL5, RTFL6, RTFL7, RTFL8, RTFL9, RTL1, RTNLB13, RTNLB3, RTV1, RUB1, RUG1, RUL1, RUP1, RUS2, RUS3, RUXF, RVE1, RVE2, RXF12, SAC3A,
SAC51, SAD1, SAE1A, SAE2, SAG13, SAG21, SAG29, SAH7, SAHH2, SAM-2, SAM1, SAMDC, SAMTL, SAP130a, SAP18, SAP5, SAR1, SARD1, SARK, SAUR21, SAUR24, SAUR36, SBE2.2, SBT1.3, SBT4.12,
SBT4.13, SC3, SCAB1, SCAR2, SCI1, SCL1, SCL3, SCL30, SCL30A, SCO3, SCP2, scpl1, scpl10, SCPL13, scpl14, SCPL15, scpl17, scpl20, SCPL27, scpl28, scpl31, SCPL32, SCPL34, scpl35, scpl39,
scpl41, SCPL45, scpl47, scpl48, scpl50, SCPL7, SCR, SCRL12, SCRL14, SCRL19, SCRL20, SCRL21, SCRL26, SCRL27, SCRL9, SCRM2, SD1-29, SD2-5, SDE3, SDG11, SDG14, SDG21, SDG29, SDG37, SDG40,
SDH4, SDH8, SDN2, SDP6, SDR1, SDS, SDT, SE, SEC, SEC1B, SEC3B, SEC8, SECA2, SEH, SEN1, SEOR1, SEP2, SEP3, SEP4, SERAT2;1, SERK1, SERK2, SERK5, SESA2, SETH6,
SEU, SEX1, SFC, SFH3, SFP1, SFP2, SFR2, SFR6, SGA2, SGF29b, SGP1, SGR2, SGR5, SGR9, SGT, SGT1B, SHA, SHB, SHB1, SHM2, SHM7, SHN1, SHP1, SHP2, SHV3,
SHW1, SHY2, SIAR1, SIG2, SIG4, SIGA, SIGC, SIGE, SIM, SINAT2, SIP1;2, SIP2;1, SIP4, SIS3, SK 11, SK1, SK12, SK13, SK14, SK16, SK2, SK20, SK3, SK4, SK41,
SK8, SKIP2, SKIP5, SKOR, SKP2B, SKS1, sks10, sks11, sks12, sks13, sks14, sks16, sks17, sks18, sks4, SKS6, sks9, SKU5, SLAH1, SLAH2, SLAH4, SLD1, SLD2, SLK1, SLOMO,
SLY1, SLY2, SMAP2, SMC6A, SmD3, SMO1-1, SMO1-2, SMP2, SMT2, SNAP29, SNAP33, SNC4, SNF4, SNL5, SNM1, SNOR105, SNOR37-2, SNOR95, SNRK2.10, SNRK2.2, SNRK2.4, SNRK2.9, SNX2b, SOB3, SOB5,
SOFL1, SOG1, SOL1, SOM, SON1, SOS2, SOS3, SP1L2, SP1L3, SP1L4, SPA1, SPA3, SPA4, SPC98, SPCH, SPDS1, SPDS2, SPH1, SPH8, SPHK2, SPI, SPIK, SPK1, SPL, SPL10,
SPL12, SPL14, SPL15, SPL2, SPL4, SPL5, SPL7, SPL9, SPP1, SPP2, SPPL3, SPPL4, SPPL5, SPS1, SPS2F, SPS3F, SPT16, SPX1, SPX2, SPX3, SPX4, SQE3, SQE6, SQS1, SR,
SR1, SR34b, SRF1, SRF2, SRF5, SRF6, SRF7, SRF8, SRG1, SRG3, SRO2, SRO5, SRP3, SRS2, SRS3, SRS5, SS3, SSI2, SSL1, SSP4b, ST2A, ST2B, ST4C, STH, STIPL1,
STK, STM, STN1, STN8, STP14, STP2, STP4, STP6, STRS2, STT3A, STY17, SUA, SUB, SUB1, SUC1, SUC5, SUF4, SULTR1;3, SULTR2;1, SULTR3;4, SULTR4;1, SUMO1, SUMO2, SUMO3, SUMO5,
SUP, SUR1, SUS1, SUS3, SUS6, SUT4, SUV2, SUVH1, SUVH5, SUVH7, SUVH9, SUVR1, SUVR2, SUVR4, SUVR5, SVB, SVL1, SVL3, SVR7, SWEET1, SWEET12, SWEET13, SWEET3, SWEET4, SWEET7,
SWEET8, SWEET9, SWEETIE, SWI3A, SWN, SYD, SYP112, SYP122, SYP125, SYP21, SYP23, SYP31, SYP41, SYP42, SYP43, SYP52, SYP61, SYP71, SYP72, SYP73, SYP81, SYTA, SYTB, SYTC, SYTD,
SZF1, TAA1, TADA, TAF2, TAF4B, TAFII15, TAG1, TAP38, TAPX, TAR2, TAS1A, TAS1B, TAS1C, TAS3b, TASIR-ARF, TAT3, TBL1, TBL11, TBL12, TBL14, TBL22, TBL24, TBL26, TBL28, TBL32,
TBL35, TBL36, TBL39, TBL43, TBL6, TBL8, TBP2, TCH2, TCH4, TCP-1, TCP1, TCP14, TCP20, TCP24, TCP3, TCP4, TCP8, TCP9, TCX2, TDR1, TED3, TED4, TEL1, TES, TET12,
TET14, TET5, TET6, TFIIB, TFL1, TFL2, TGA1, TGA10, TGA3, TGA6, TGA9, TGG1, TGG2, TH8, TH9, THE1, THO1, THX, THY-1, TIC110, Tic20-IV, Tic20-V, TIC21, Tic22-III, Tic32-IVa,
TIC40, TIC55-II, TIF3H1, TIFY8, TIM13, TIM17-2, TIM44-2, TIM50, TIM8, TIP1;3, TIP5;1, TIR1, TK1a, TK1b, TKI1, TKPR2, TLP-3, TLP1, TLP10, TLP11, TLP3, TLP7, TLP9, TMAC2, TMK1,
TMKL1, TMN1, TMT1, TMT2, tny, TO2, TOC1, TOC120, TOC132, TOC34, TOC64-V, TOC75-IV, TOE2, TOE3, TOM20-3, TOM22-V, TOM7-2, TOP1ALPHA, TOP6B, TOPP2, TOPP5, TOPP6, TOR, TPI, TPK1,
TPL, TPP, TPPD, TPPE, TPPH, TPR10, TPR12, TPR14, TPR16, TPR2, TPR3, TPS1, TPS10, TPS11, TPS13, TPS2, TPS4, TPS5, TPS7, TRA2, TRB2, TRE1, TRFL10, TRFL3, TRFL6,
TRM11, TRM12, TRM13, TRM14, TRM15, TRM17, TRM21, TRM22, TRM24, TRM26, TRM27, TRM28, TRM30, TRM31, TRM4, TRM5, TRM6, TRM7, TRM9, TRN1, TRN2, TRO, TRP1, TRX z, TRX1,
TRXF1, TRZ1, TSA1, TSD2, TSL, TSM1, TSO2, TT12, TT16, TT5, TT7, TTG1, TTL1, TUA1, TUB2, TUB5, TUB8, TUB9, TUBG1, Tudor2, TXR1, TY1, U2.2, U2.4, U2.6,
U2.7, U3B, UAP56a, UBA1, UBA1A, UBC14, UBC22, UBC25, UBC28, UBC29, UBC3, UBC30, UBC31, UBC35, UBC36, UBC6, UBL5, UBP1, UBP11, UBP13, UBP14, UBP15, UBP16, UBP18, UBP19,
UBP1A, UBP20, UBP21, UBP22, UBP23, UBP25, UBP3, UBP5, UBQ1, UBQ10, UBQ12, UBQ3, UBQ9, UCC2, UCC3, UCL1, UCP5, UDG4, UEV1D-4, UFO, UGD1, UGD3, UGE1, UGE2, UGE3,
UGP1, UGP2, UGT71B1, UGT71B6, UGT71C3, UGT72B3, UGT72E1, UGT72E2, UGT73B2, UGT73B3, UGT73C1, UGT74D1, UGT74F1, UGT75B1, UGT76B1, UGT76C2, UGT78D2, UGT78D3, UGT84A3, UGT84B1, UGT85A1, UGT85A5, UGT89B1, UK/UPRT1, ULT1,
UMAMIT1, UMAMIT12, UMAMIT15, UMAMIT17, UMAMIT20, UMAMIT22, UMAMIT23, UMAMIT24, UMAMIT29, UMAMIT31, UMAMIT4, UMAMIT40, UMAMIT41, UMAMIT45, UMAMIT8, UMAMIT9, UNE1, UNE10, UNE12, UNE15, UNE16, UNE2, UNE6, UNE9, UPB1,
UPL4, UPL5, UPP, UPS1, URH1, URO, UTR2, UTr7, UVH3, UVR3, UXS3, UXS4, UXS6, VAG2, VAL3, VAM3, VAMP713, VAMP721, VAMP723, VAMP724, VAMP725, VAMP727, VAP27-2, VAR1, VAT1,
VATG3, VCL1, VCS, VDAC1, VDAC2, VDAC5, VDD, VEL1, VEL3, VGDH1, VGDH2, VHA-A2, VHA-A3, VHA-E2, VIIIA, VIK, VIM5, VIP4, VIT1, VLN1, VLN2, VLN4, VOZ1, VPS15, VPS2.2,
VPS22, VPS24.1, VPS26B, VPS28-1, VPS28-2, VPS34, VPS35C, VPS41, VPS46.1, VPS46.2, VPS60.1, VSR3, VSR6, VTE5, WAK4, WAK5, WAKL1, WAKL10, WAV2, WAVE2, WAVE5, WAVH1, WAVH2, WCRKC1, WDL1,
WHY1, WHY3, WIH1, WIP1, WIP3, WLIM2b, WNK1, WNK3, WNK5, WNK7, WNK9, WOX1, WOX12, WOX13, WOX14, WOX2, WOX4, WOX7, WOX8, WPP1, WPP3, WR3, WRI1, WRKY11, WRKY13,
WRKY15, WRKY17, WRKY18, WRKY2, WRKY20, WRKY21, WRKY22, WRKY23, WRKY24, WRKY25, WRKY27, WRKY28, WRKY29, WRKY3, WRKY30, WRKY32, WRKY36, WRKY39, WRKY4, WRKY41, WRKY42, WRKY47, WRKY48, WRKY49, WRKY50,
WRKY51, WRKY54, WRKY57, WRKY59, WRKY6, WRKY60, WRKY62, WRKY65, WRKY66, WRKY69, WRKY74, WRKY8, WRKY9, WSIP2, WVD2, XBAT32, XBAT34, XBCP3, XCP1, XCP2, XERICO, XGD1, XI-I, XIC, XIF,
XIG, XIK, XIP1, XLG2, XLG3, XND1, XPB2, XPO1A, XPO1B, XRCC4, XRI1, XTH10, XTH11, XTH14, XTH15, XTH16, XTH21, XTH24, XTH25, XTH28, XTH31, XTH32, XTH4, XTH7, XTH8,
XTH9, XYL1, XYL4, XYLT, XYP2, YAB2, YSL3, YSL5, YSL7, YSL8, YUC1, YUC3, YUC9, ZAC, ZAP1, ZAT, ZAT11, ZCF61, ZDS, ZEU1, ZF14, ZF3, ZFHD1, ZFN1, ZFP7,
ZFP8, ZIF1, ZIFL1, ZIFL2, ZIGA4, ZIP1, ZIP2, ZIP5, ZIP6, ZIP7, ZML1, ZML2, ZPR1, ZPR2, ZR3
